Organism: Homo sapiens
Source: DisGeNET, all sources
Class: Disease or Syndrome

Score 0.3 or more (1):
FOXL2

Score below 0.1, mostly text-mined (8):
HTC2, LHCGR, HNF1B, ADNP, TBX20, AICDA, BPESC1, OSR2

Disease: BLEPHAROPHIMOSIS, PTOSIS, AND EPICANTHUS INVERSUS (disorder)
UMLS: C0220663
